chloride:proton antiporter activity
Sus scrofa, Gene Ontology annotations

Enables the transfer of a solute or solutes from one side of a membrane to the other according to the reaction: chloride(out) + proton(in) = chloride(in) + proton(out).

Identifier: GO:0062158
Parent terms: is a solute:inorganic anion antiporter activity; is a proton transmembrane transporter activity; is a chloride transmembrane transporter activity
Aspect: molecular function
Evidence codes: IBA biological aspect of ancestor; IEA electronic annotation

Genes annotated directly (2):
- CLCN3 (chloride voltage-gated channel 3): enables, IEA
- CLCN7 (chloride voltage-gated channel 7): enables, IEA; IBA
